voltage-gated monoatomic cation channel activity
Sus scrofa, Gene Ontology annotations

Enables the transmembrane transfer of a cation by a voltage-gated channel. A cation is a positively charged ion. A voltage-gated channel is a channel whose open state is dependent on the voltage across the membrane in which it is embedded.

Identifier: GO:0022843
Parent terms: is a voltage-gated monoatomic ion channel activity; is a monoatomic cation channel activity
Child terms with annotated genes: voltage-gated calcium channel activity (38); voltage-gated potassium channel activity (96); voltage-gated proton channel activity (1)
Aspect: molecular function
Evidence codes: IEA electronic annotation

Genes annotated directly: enables, IEA (5):
CACNA1E, TMEM43, HCN1, CATSPER1, KCNQ3

Further genes annotated to more specific terms (130):
A0A5G2RAL2, A0A8W4FKB8, CACHD1, CACNA1A, CACNA1B, CACNA1C, CACNA1D, CACNA1F, CACNA1G, CACNA1H, CACNA1I, CACNA1S, CACNA2D1, CACNA2D2, CACNA2D3, CACNA2D4, CACNB1, CACNB2, CACNB3, CACNB4, CACNG1, CACNG2, CACNG3, CACNG4, CACNG5,
CACNG7, CACNG8, CALHM1, CATSPER2, CATSPER3, CNGA2, CNGA4, DDX23, F1SSK0, HCN2, HCN3, HCN4, HVCN1, KCNA1, KCNA10, KCNA2, KCNA3, KCNA4, KCNA5, KCNA6, KCNA7, KCNAB1, KCNAB2, KCNAB3, KCNB1,
KCNB2, KCNC1, KCNC2, KCNC3, KCNC4, KCND1, KCND2, KCND3, KCNE1, KCNE2, KCNE3, KCNE4, KCNE5, KCNF1, KCNG1, KCNG2, KCNG3, KCNG4, KCNH1, KCNH2, KCNH3, KCNH4, KCNH5, KCNH6, KCNH7,
KCNH8, KCNJ1, KCNJ10, KCNJ11, KCNJ12, KCNJ13, KCNJ14, KCNJ15, KCNJ16, KCNJ2, KCNJ3, KCNJ4, KCNJ5, KCNJ6, KCNJ8, KCNJ9, KCNK1, KCNK10, KCNK12, KCNK13, KCNK16, KCNK17, KCNK3, KCNK4, KCNK5,
KCNK6, KCNK7, KCNK9, KCNMA1, KCNN3, KCNQ1, KCNQ2, KCNQ4, KCNQ5, KCNS1, KCNS2, KCNS3, KCNT2, KCNV1, KCNV2, LRRC26, LRRC3, LRRC38, LRRC3C, LRRC52, LRRC55, OPRM1, PKD2, RYR1, SCN2B,
SNAP25, TMC1, TMC2, TPCN2, TSPOAP1
